GAL3ST1 (Homo sapiens): relations recorded in MSigDB transcription factor motif sets

GAL3ST1 has its expression controlled by POU2F1.